Set: Carfilzomib CTD 00004787
Species: Homo sapiens
Database: Enrichr library DSigDB
Set type: genes related to a drug: targets, kinase assay hits, perturbation signatures and literature links
Resource: http://tanlab.ucdenver.edu/DSigDB/DSigDBv1.0/

Genes (27):
PSMB8, PSMA7, ESR1, PSMB4, TDP1, AR, CYP19A1, HSPB1, PSMB1, PSMA5, PSMA3, PSMB7, PSMB3, PSMA6, PSMA8, MAPK8, PSMB11, NFE2L2, PSMB10, PSMA4, PSMB5, PSMB2, VDR, PSMA2, PSMB6,
PSMA1, PSMB9
